Organism: Mus musculus
Source: miEAA, GO Annotations indirect mature

microRNAs (10):
mmu-miR-362-5p, mmu-miR-3089-5p, mmu-miR-15a-5p, mmu-miR-665-3p, mmu-miR-1195, mmu-miR-3082-5p, mmu-miR-501-5p, mmu-miR-34b-5p, mmu-miR-804, mmu-miR-706

microRNA set: fatty acid transmembrane transporter activity (GO:0015245)
